Organism: Homo sapiens
Source: miEAA, GO Annotations indirect mature

microRNAs (100):
hsa-miR-15a-5p, hsa-miR-7114-3p, hsa-miR-6512-3p, hsa-miR-548d-3p, hsa-miR-15b-5p, hsa-miR-570-3p, hsa-miR-497-5p, hsa-miR-5090, hsa-miR-1250-3p, hsa-miR-26b-5p, hsa-miR-4310, hsa-miR-4763-3p, hsa-miR-505-3p, hsa-miR-548h-3p, hsa-miR-374c-3p, hsa-miR-6721-5p, hsa-miR-4776-3p, hsa-miR-181b-5p, hsa-miR-646, hsa-miR-1180-5p, hsa-miR-103a-3p, hsa-miR-891b, hsa-miR-345-5p, hsa-miR-548aa, hsa-miR-548bb-3p,
hsa-miR-1827, hsa-miR-7106-5p, hsa-miR-486-3p, hsa-miR-548t-3p, hsa-miR-4488, hsa-miR-3184-5p, hsa-miR-6132, hsa-miR-548z, hsa-miR-1208, hsa-miR-7157-5p, hsa-miR-766-5p, hsa-miR-5007-3p, hsa-miR-6743-5p, hsa-miR-7112-3p, hsa-miR-4270, hsa-miR-374b-3p, hsa-miR-4739, hsa-miR-4289, hsa-miR-4441, hsa-miR-503-5p, hsa-miR-6836-5p, hsa-miR-8068, hsa-miR-4649-5p, hsa-miR-106a-3p, hsa-miR-424-5p,
hsa-miR-7159-3p, hsa-miR-122b-3p, hsa-miR-320a-3p, hsa-miR-6729-5p, hsa-miR-4711-5p, hsa-miR-4688, hsa-miR-548ap-3p, hsa-miR-3148, hsa-miR-4482-3p, hsa-miR-1237-5p, hsa-miR-6754-5p, hsa-miR-100-3p, hsa-miR-1321, hsa-miR-10b-3p, hsa-miR-6838-5p, hsa-miR-1252-5p, hsa-miR-744-5p, hsa-let-7e-5p, hsa-miR-16-5p, hsa-miR-607, hsa-miR-4697-5p, hsa-miR-548b-3p, hsa-miR-4524a-5p, hsa-miR-548ac, hsa-miR-1256,
hsa-miR-146b-5p, hsa-miR-4659a-5p, hsa-miR-4530, hsa-miR-3200-5p, hsa-miR-21-3p, hsa-miR-4649-3p, hsa-miR-2277-5p, hsa-miR-622, hsa-miR-423-5p, hsa-miR-1207-5p, hsa-miR-199a-5p, hsa-miR-6805-5p, hsa-miR-107, hsa-miR-195-5p, hsa-miR-6720-5p, hsa-let-7i-5p, hsa-miR-199b-5p, hsa-miR-4756-5p, hsa-miR-338-3p, hsa-miR-6775-5p, hsa-miR-4524b-5p, hsa-miR-5590-5p, hsa-miR-3611, hsa-miR-4659b-5p, hsa-miR-6510-5p

microRNA set: mesenchymal to epithelial transition involved in metanephros morphogenesis (GO:0003337)
